GO term: Rad51C-XRCC3 complex
Species: Aspergillus nidulans FGSC A4
Database: Gene Ontology annotations
Description: A DNA recombinase mediator complex that contains the Rad51 paralogs RAD51C and XRCC3, or orthologs thereof.
Identifier: GO:0033065
Synonyms: CX3 complex; Rad55-Rad57 complex
Parent terms: is a DNA recombinase mediator complex; is a nuclear protein-containing complex
Aspect: cellular component
Evidence codes: IBA biological aspect of ancestor

Genes annotated directly (1):
- ANIA_06728 (uncharacterized protein): part of, IBA
